Organism: Homo sapiens
Source: ChEA3 tissue library, lung
Content: genes co-expressed with the factor in samples of this tissue

Co-expressed genes (300):
MEOX2, RSPO2, PTPRD, GUCY1A2, LIFR, RASL12, ROBO2, COL21A1, FAT4, PIEZO2, NKD1, SCN7A, ITGA8, TBX4, BMP5, ADGRB3, FREM1, WNT2, UNC5C, EDNRA, APLNR, COL6A6, ABCA8, PGR, FAM162B,
GAB1, ADH1B, SPON1, ADGRL2, GDF10, SULT1E1, LAMA2, GPC3, PTH1R, PLXDC2, IGSF10, ZNF423, NFIB, KDR, HECTD2, FREM2, LAMA4, PREX2, ITGA1, TGFB3, TCF4, ZEB2, PLEKHH2, NYNRIN, TMEM132C,
ZNF300P1, TCF21, PCDH12, DACH1, BMPR2, CD93, C1QTNF7, SLIT2, PTCH1, NAALAD2, ARHGAP28, A2M, DAAM2, SHROOM4, ZNF704, COL14A1, KCTD12, DCHS1, TBX5, FAM13C, MYH10, CYYR1, MACF1, KANK2, ENPEP,
STAB2, CACNA1C, ABCA6, FZD1, HPSE2, DDX17, ECM2, COLEC12, PEG3, HBG2, AXIN2, ZNF662, NREP, PTPRG, VSTM4, YAP1, RBMS3, RBM5, ITGA9, HMCN1, NDNF, NHSL1, BMPER, HEPH, TRPC6,
DOCK4, GATA5, SETBP1, FGF10, MYH11, CD34, CALCRL, GUCY1A1, CDO1, GFRA2, CNTN3, PLP1, EDNRB, THSD1, CDH5, TNS1, ERG, ABI3BP, MECOM, ARHGAP31, COL24A1, KCNK3, SLIT3, RUNX1T1, EGFL6,
GRIA1, PCDH17, MAF, QKI, PTPRB, RGS5, FAT3, PLAGL1, OLFML1, APCDD1, RP5-1052I5.2, SPARCL1, LYVE1, DIPK2B, PPP1R12B, SOX5, PRICKLE2, SORBS1, LIMD1, SEMA6A, PGM5, PLPPR4, TIA1, STARD9, ANOS1,
CTDSP2, TEK, KIAA0408, SMARCA5, JAM2, CDH11, LMCD1, LDB2, RGS7BP, RNF180, FGFR2, DISP1, ADGRL3, CXCL12, SGCG, UTRN, GHR, SMAD4, SH3D19, PRSS35, RAPGEF5, TRIL, BMP3, FILIP1, DLC1,
MPDZ, PRDM11, IL33, HECW2, LHFPL6, MMRN2, TACC1, FMNL3, COL6A5, TBX2, SLC25A27, CGNL1, NR3C2, HHIP, EMID1, VEGFD, DPYSL2, ZNF608, ARMCX4, SELENOP, ANKRD50, MEF2C, SPATA6, FHL1, PARD3B,
NOTCH4, PCMTD1, FGD5, LUM, RBMS2, TTC28, NID1, ARHGAP20, NPNT, IL6ST, AKAP11, CYBRD1, HFM1, RGL1, ARHGEF15, MAMDC2, HEYL, MEF2A, BMPR1A, FHL5, PKD2, SEMA6D, C7, ENPP2, ADGRF5,
CLEC14A, ADD1, SPECC1L, ABCA10, TNS2, KLHL3, TIMP3, GPRASP1, LSAMP, CCDC68, KANSL1L, PTEN, FMO2, KIDINS220, EPB41L2, ETV5, AQP4, PDZD2, CD302, MAP3K1, ETV1, RXFP1, TNXB, ATP11A, GARRE1,
HMGCLL1, HLX, FERMT2, SNED1, RHOJ, FRY, ACVRL1, TBC1D2B, IL1R1, DMD, PALM2AKAP2, FBN3, OR5AK4P, ZDHHC17, PLEKHG1, TANC1, HEG1, BCHE, AFDN, EFCC1, HSPA12B, MEIS1, FBLN1, SVEP1, SSPN,
SECISBP2L, HOXA4, NHSL2, DYRK1A, PHACTR2, BCL6B, VWF, VASH1, KCNT2, ZFYVE16, BLTP1, ROBO4, SCARB2, CCDC8, ADAMTS15, STON1, MAML2, CTSO, ZNF532, EDN3, AOC3, CSRNP3, NDN, LTBP2, SH3PXD2A

Transcription factor: PRDM6 (PR/SET domain 6)
